PMC6857727-Table 5.xlsx-RG Shared UP-Upregulated Genes Shared By RG At Both 6 And 24H
Homo sapiens, Enrichr library Rummagene signatures

Study: PMC6857727
Set type: gene sets mined from supplementary tables of open-access papers
Resource: https://rummagene.com/

Labelled up (129):
- ADM (adrenomedullin)
- AMPD3 (adenosine monophosphate deaminase 3)
- ANO9 (anoctamin 9)
- ARAP1 (ArfGAP with RhoGAP domain, ankyrin repeat and PH domain 1)
- ARHGEF10L (Rho guanine nucleotide exchange factor 10 like)
- ARRDC3 (arrestin domain containing 3)
- ATF3 (activating transcription factor 3)
- BAALC (BAALC binder of MAP3K1 and KLF4)
- BATF2 (basic leucine zipper ATF-like transcription factor 2)
- BATF3 (basic leucine zipper ATF-like transcription factor 3)
- BBC3 (BCL2 binding component 3)
- BIRC3 (baculoviral IAP repeat containing 3)
- C2CD4A (C2 calcium dependent domain containing 4A)
- C2CD4B (C2 calcium dependent domain containing 4B)
- CA8 (carbonic anhydrase 8 (inactive))
- CCL18 (C-C motif chemokine ligand 18)
- CCL2 (C-C motif chemokine ligand 2)
- CCL20 (C-C motif chemokine ligand 20)
- CCL3 (C-C motif chemokine ligand 3)
- CCL3L1 (C-C motif chemokine ligand 3 like 1)
- CCL3L3 (C-C motif chemokine ligand 3 like 3)
- CCL4 (C-C motif chemokine ligand 4)
- CCL4L1 (C-C motif chemokine ligand 4 like 1)
- CCL4L2 (C-C motif chemokine ligand 4 like 2)
- CD274 (CD274 molecule)
- CD48 (CD48 molecule)
- CD83 (CD83 molecule)
- CEBPD (CCAAT enhancer binding protein delta)
- CNTNAP1 (contactin associated protein 1)
- CSF1 (colony stimulating factor 1)
- CSF2 (colony stimulating factor 2)
- CSF3 (colony stimulating factor 3)
- CXCL1 (C-X-C motif chemokine ligand 1)
- CXCL2 (C-X-C motif chemokine ligand 2)
- CXCL3 (C-X-C motif chemokine ligand 3)
- CXCL5 (C-X-C motif chemokine ligand 5)
- CXCL6 (C-X-C motif chemokine ligand 6)
- CYP1A1 (cytochrome P450 family 1 subfamily A member 1)
- CYP1B1 (cytochrome P450 family 1 subfamily B member 1)
- DENND2B (DENN domain containing 2B)
- EBI3 (Epstein-Barr virus induced 3)
- ELF3 (E74 like ETS transcription factor 3)
- FEZ1 (fasciculation and elongation protein zeta 1)
- FFAR2 (free fatty acid receptor 2)
- FGB (fibrinogen beta chain)
- G0S2 (G0/G1 switch 2)
- GBP1 (guanylate binding protein 1)
- GBP2 (guanylate binding protein 2)
- GBP3 (guanylate binding protein 3)
- HAMP (hepcidin antimicrobial peptide)
- HILPDA (hypoxia inducible lipid droplet associated)
- HS3ST1 (heparan sulfate-glucosamine 3-sulfotransferase 1)
- ICAM1 (intercellular adhesion molecule 1)
- ICAM4 (intercellular adhesion molecule 4 (Landsteiner-Wiener blood group))
- IER3 (immediate early response 3)
- IER5 (immediate early response 5)
- IL17C (interleukin 17C)
- IL17RB (interleukin 17 receptor B)
- IL1A (interleukin 1 alpha)
- IL1B (interleukin 1 beta)
- IL1RN (interleukin 1 receptor antagonist)
- IL23A (interleukin 23 subunit alpha)
- IL6 (interleukin 6)
- IL7 (interleukin 7)
- IL7R (interleukin 7 receptor)
- INHBA (inhibin subunit beta A)
- IRAK2 (interleukin 1 receptor associated kinase 2)
- IRF1 (interferon regulatory factor 1)
- JAK3 (Janus kinase 3)
- JUNB (JunB proto-oncogene, AP-1 transcription factor subunit)
- KCNA2 (potassium voltage-gated channel subfamily A member 2)
- KCNN3 (potassium calcium-activated channel subfamily N member 3)
- LIF (LIF interleukin 6 family cytokine)
- LYN (LYN proto-oncogene, Src family tyrosine kinase)
- MAFF (MAF bZIP transcription factor F)
- MAP3K8 (mitogen-activated protein kinase kinase kinase 8)
- MFSD2A (MFSD2 lysolipid transporter A, lysophospholipid)
- MMP1 (matrix metallopeptidase 1)
- MMP10 (matrix metallopeptidase 10)
- NAMPT (nicotinamide phosphoribosyltransferase)
- NCCRP1 (NCCRP1, F-box associated domain containing)
- NCOA7 (nuclear receptor coactivator 7)
- NEDD4 (NEDD4 E3 ubiquitin protein ligase)
- NEURL3 (neuralized E3 ubiquitin protein ligase 3)
- NFAM1 (NFAT activating protein with ITAM motif 1)
- NFKB2 (nuclear factor kappa B subunit 2)
- NFKBIA (NFKB inhibitor alpha)
- NFKBIZ (NFKB inhibitor zeta)
- OXTR (oxytocin receptor)
- PIM2 (Pim-2 proto-oncogene, serine/threonine kinase)
- PIM3 (Pim-3 proto-oncogene, serine/threonine kinase)
- PLA2G4C (phospholipase A2 group IVC)
- PLEKHG3 (pleckstrin homology and RhoGEF domain containing G3)
- PTAFR (platelet activating factor receptor)
- PTGS2 (prostaglandin-endoperoxide synthase 2)
- RELB (RELB proto-oncogene, NF-kB subunit)
- RHBDF2 (rhomboid 5 homolog 2)
- RND1 (Rho family GTPase 1)
- SELE (selectin E)
- SLAMF7 (SLAM family member 7)
- SLC26A4 (solute carrier family 26 member 4)
- SLC2A6 (solute carrier family 2 member 6)
- SLC30A2 (solute carrier family 30 member 2)
- SLC39A14 (solute carrier family 39 member 14)
- SLC5A5 (solute carrier family 5 member 5)
- SLC6A14 (solute carrier family 6 member 14)
- SLC7A11 (solute carrier family 7 member 11)
- SNPH (syntaphilin)
- SOCS1 (suppressor of cytokine signaling 1)
- SOD2 (superoxide dismutase 2)
- SPRR2A (small proline rich protein 2A)
- SPRR2B (small proline rich protein 2B)
- SPRR2D (small proline rich protein 2D)
- SPRR2E (small proline rich protein 2E)
- SPRR2F (small proline rich protein 2F)
- SPRR2G (small proline rich protein 2G)
- SQSTM1 (sequestosome 1)
- STX11 (syntaxin 11)
- TAAR1 (trace amine associated receptor 1)
- TAMALIN (trafficking regulator and scaffold protein tamalin)
- TAT (tyrosine aminotransferase)
- TIFA (TRAF interacting protein with forkhead associated domain)
- TMEM163 (transmembrane protein 163)
- TNFAIP2 (TNF alpha induced protein 2)
- TNFAIP3 (TNF alpha induced protein 3)
- TNFRSF9 (TNF receptor superfamily member 9)
- TNFSF15 (TNF superfamily member 15)
- TSLP (thymic stromal lymphopoietin)
- ZC3H12A (zinc finger CCCH-type containing 12A)
